# CUUAUGG

Organism: Mus musculus
Source: miEAA, miRBase Seed family mature

microRNAs (1):
mmu-miR-879-3p
